Organism: Danio rerio
Source: Gene Ontology annotations
Aspect: biological process
Evidence codes: IMP mutant phenotype

Genes annotated directly (1):
- syt2b (synaptotagmin IIb): acts upstream of or within, IMP PMID:20643933

GO term: synchronous neurotransmitter secretion
Release of neurotransmitter at the synapse that lasts for just a few milliseconds after action potential invasion.
Identifier: GO:0071911
Parent terms: is a neurotransmitter secretion
